male infertility
Homo sapiens, Alliance of Genome Resources disease annotations

The inability of the male to effect FERTILIZATION of an OVUM after a specified period of unprotected intercourse. Male sterility is permanent infertility.

Identifier: DOID:12336
Synonyms: male sterility; male sub-fertility; male subfertility
Parent terms: is a male reproductive system disease; is a infertility
Child terms with annotated genes: Sertoli cell-only syndrome (6); visceral heterotaxy 9 (1); visceral heterotaxy 10 (1); visceral heterotaxy 11 (1); spermatogenic failure (121); azoospermia (48); oligospermia (16); Asthenozoospermia (11); Teratozoospermia (16)
Evidence codes: IAGP association of genotype and phenotype; IDA direct assay; IEA electronic annotation; IEP expression pattern

Associated genes (27):
- MTHFR (methylenetetrahydrofolate reductase): implicated, IAGP PMID:16247718
- FKBP6 (FKBP prolyl isomerase family member 6 (inactive)): implicated via orthology, IEA based on Fkbp6 (Rno)
- ADAMTS16 (ADAM metallopeptidase with thrombospondin type 1 motif 16): implicated via orthology, IEA based on Adamts16 (Rno)
- CFAP47 (cilia and flagella associated protein 47): implicated via orthology, IEA based on Cfap47 (Mmu)
- DRC5 (dynein regulatory complex subunit 5): implicated via orthology, IEA based on Drc5 (Mmu)
- CNOT7 (CCR4-NOT transcription complex subunit 7): marker via orthology, IEA based on Cnot7 (Rno)
- ACTL7A (actin like 7A): implicated, IDA PMID:26957350
- KIT (KIT proto-oncogene, receptor tyrosine kinase): implicated via orthology, IEA based on Kit (Rno)
- CNTROB (centrobin, centriole duplication and spindle assembly protein): implicated via orthology, IEA based on Cntrob (Rno)
- CSNK2A2 (casein kinase 2 alpha 2): implicated via orthology, IEA based on Csnk2a2 (Mmu)
- RNF114 (ring finger protein 114): marker, IEP PMID:12621547
- CENPA (centromere protein A): implicated via orthology, IEA based on CSE4 (Sce)
- SLC6A14 (solute carrier family 6 member 14): implicated, IAGP PMID:25937799
- FAS (Fas cell surface death receptor): marker via orthology, IEA based on Fas (Rno)
- CCDC146 (coiled-coil domain containing 146): implicated via orthology, IEA based on Ccdc146 (Mmu)
- ARL2BP (ARF like GTPase 2 binding protein): implicated via orthology, IEA based on Arl2bp (Mmu)
- CFAP57 (cilia and flagella associated protein 57): implicated via orthology, IEA based on Cfap57 (Mmu)
- CABYR (calcium binding tyrosine phosphorylation regulated): implicated via orthology, IEA based on Cabyr (Mmu)
- SMAD1 (SMAD family member 1): marker via orthology, IEA based on Smad1 (Rno)
- TXNDC8 (thioredoxin domain containing 8): marker, IEP PMID:15181017
- DNAAF5 (dynein axonemal assembly factor 5): implicated via orthology, IEA based on Dnaaf5 (Mmu)
- BSCL2 (BSCL2 lipid droplet biogenesis associated, seipin): implicated via orthology, IEA based on Bscl2 (Mmu)
- CAPZA3 (capping actin protein of muscle Z-line subunit alpha 3): marker, IEP PMID:27114798
- PLAU (plasminogen activator, urokinase): marker via orthology, IEA based on Plau (Rno)
- GPX3 (glutathione peroxidase 3): marker via orthology, IEA based on Gpx3 (Rno)
- SPATA16 (spermatogenesis associated 16): implicated via orthology, IEA based on Spata16 (Mmu)
- SCNN1A (sodium channel epithelial 1 subunit alpha): implicated via orthology, IEA based on Scnn1a (Rno)

Further genes annotated to more specific terms (164):
CDC42BPA, STK33, STAG3, TEKT3, ESRRB, DNAH8, SEPTIN12, CFAP45, ATG4D, DDX3Y, SPATA22, DNAH2, DNHD1, CFAP44, CDC42BPB, TEX14, NDST2, TAF7, AK7, NR5A1, NDST3, ADGRG2, TAF7L, MEI1, GOPC,
RBBP7, CFAP61, ZMYND15, TAF4B, M1AP, TSGA10, DPY19L2, KASH5, DYNLT2B, MSH5, CLDN2, AURKC, PLCZ1, AGFG1, FSHB, SLC26A8, MAST4, FBXO43, HNRNPL, KLHL10, UBE2R2, CCDC34, WDR19, LRRC23, SOHLH1,
CATSPER1, CCDC159, CATSPERT, USP26, CFAP58, CFAP65, HSP90B1, PDHA2, RPL10L, ZPBP, CYLC1, SPAG17, BRDT, DZIP1, SUN5, DMRT2, SPACA1, SNRPA1, IFT74, POC1B, DNAH10, PTPRD, MEIOB, RBBP4, FSIP2,
ZSWIM7, MNS1, CFTR, UBE2G1, YIPF5, ESRRG, SYCE1, PPP4C, XRCC2, NDST1, PPP2R3C, SHOC1, NUP210L, CDC34, PTPRF, CFAP54, GCNA, NDST4, HSP90B2P, QRICH2, DNAH12, FANCM, TTC21A, CEP112, ESRRA,
NANOS1, CFAP52, CFAP70, TERB1, PMFBP1, KCNU1, SCAPER, TTC29, SPATA20, SEPTIN4, ZNF622, CFAP69, CFAP43, CFAP91, CCIN, SRSF6, USP9Y, MLX, CFAP221, CCDC157, TDRKH, AK9, CT55, DNAH17, PTPRS,
ARMC12, SYCP3, SSX1, MOV10L1, RNF212B, TEX11, DDX3X, ARMC2, ERCC1, PNLDC1, CFAP251, CFAP206, DMC1, SPEF2, IQCN, DRC1, RNF212, ACTL9, SYCP2, BCKDK, ISYNA1, CCDC188, AKAP3, TEX15, SART3,
CCDC62, CATIP, SPINK2, C14orf39, NUPR1, CDC42BPG, GGN, DNALI1, ACR, TDRD9, TERB2, DNAH1, YIPF7, MSH4
